Kinase: INSR/Insr
Species: Rattus norvegicus
Database: PTMsigDB
Category: kinase substrate sites curated by PhosphoSitePlus

Substrates and sites (5):
- Sh2b2 (SH2B adaptor protein 2): Y618
- Irs1 (insulin receptor substrate 1): Y895; Y460; Y608; Y1172; Y628; Y1222; Y987; Y939
- Cav2 (caveolin 2): Y27; Y19
- Anxa1 (annexin A1): Y21
- P15127: Y1186; Y1362; Y1190; Y1191; Y1356
